Organism: Mus musculus
Source: singleCellBase
Tissue: Liver

Markers, PMID 32663195 (4):
- Itgam (integrin alpha M)
- Ccr2 (C-C motif chemokine receptor 2)
- S100a6 (S100 calcium binding protein A6 (calcyclin))
- S100a11 (S100 calcium binding protein A11)

Markers, PMID 32663195 (2):
- Epor (erythropoietin receptor)
- Klf1 (Kruppel-like transcription factor 1 (erythroid))

Markers, PMID 30447042 (2):
Itgam, Csf1r

Markers, PMID 30762896 (1):
- Adgre1 (adhesion G protein-coupled receptor E1)

Markers, PMID 32145072 (13):
Tyrobp, Cd44, Adgre1, Lyz2, Wfdc17, C1qb, Cd74, Spi1, Clec4f, Cd5l, C1qc, Vsig4, Aif1

Markers, PMID 32455750 (1):
Adgre1

Markers, PMID 31398325 (1):
- Csf1r (colony stimulating factor 1 receptor)

Markers, PMID 31398325 (1):
- Csf1r (colony stimulating factor 1 receptor)

Markers, PMID 31398325 (1):
Csf1r

Markers, PMID 32513687 (1):
Ms4a6c

Markers, PMID 33391261 (3):
- Lyz2 (lysozyme 2)
- Fn1 (fibronectin 1)
- Apoe (apolipoprotein E)

Cell type: Macrophages, Liver
Subtypes: Early recruited macrophages; Erythroblastic island macrophages; Kupffer cell/monocyte_derived macrophages (kc/mdms)
Papers: Hemolysis transforms liver macrophages into antiinflammatory erythrophagocytes | Immunomodulatory activity of lenvatinib contributes to antitumor activity in the Hepa1-6 hepatocellular carcinoma model | Tissue Repair in the Mouse Liver Following Acute Carbon Tetrachloride Depends on Injury-Induced Wnt/beta-Catenin Signaling | Transcriptional Dynamics of Hepatic Sinusoid-Associated Cells After Liver Injury | Osteoprotegerin is More than a Possible Serum Marker in Liver Fibrosis: A Study into its Function in Human and Murine Liver
